microRNA set: fusion of virus membrane with host endosome membrane (GO:0039654)
Species: Homo sapiens
Database: miEAA, GO Annotations indirect mature

microRNAs (1):
hsa-miR-30a-5p
